Cell type: Epithalamus-derived lateral habenular nucleus, Brain
Species: Mus musculus
Database: singleCellBase
Papers: Defining developmental diversification of diencephalon neurons through single cell gene expression profiling
Tissue: Brain

Markers, PMID 30872278 (1):
Pou4f1
